# positive regulation of engulfment of apoptotic cell (GO:1901076)

Organism: Mus musculus
Source: miEAA, GO Annotations indirect mature

microRNAs (1):
mmu-miR-34a-5p
